# epidermis development

Organism: Caenorhabditis elegans
Source: Gene Ontology annotations
Aspect: biological process
Evidence codes: IEA electronic annotation; IGI genetic interaction; IMP mutant phenotype

The process whose specific outcome is the progression of the epidermis over time, from its formation to the mature structure. The epidermis is the outer epithelial layer of an animal, it may be a single layer that produces an extracellular material (e.g. the cuticle of arthropods) or a complex stratified squamous epithelium, as in the case of many vertebrate species.

Genes annotated directly (9):
- pxf-1 (Rap guanine nucleotide exchange factor;Rap guanine nucleotide exchange factor 2): involved in, IMP PMID:15525675
- lin-26 (Transcription factor lin-26): involved in, IMP PMID:11437447
- ceh-18 (Homeobox protein ceh-18;POU domain protein): involved in, IMP PMID:7958868
- rap-1 (Ras-related protein Rap-1): involved in, IMP PMID:15525675; IEA
- ptp-3 (Tyrosine-protein phosphatase Lar-like;protein-tyrosine-phosphatase): involved in, IMP PMID:11959824
- mlt-10 (Molting protein mlt-10): involved in, IMP PMID:20335506
- rap-2 (small monomeric GTPase): involved in, IGI with rap-1 PMID:15525675
- plx-1 (Sema domain-containing protein): involved in, IMP PMID:11959816
- egl-27 (Egg-laying defective protein 27;GATA-type domain-containing protein): involved in, IMP PMID:9927605

Further genes annotated to more specific terms (17):
lin-48, ceh-16, alr-1, ref-1, lin-41, lin-22, ztf-6, elt-1, dsh-2, pax-3, kal-1, mig-5, tsp-15, dsh-1, vab-23, gpn-1, sdn-1

Identifier: GO:0008544
Parent terms: is a tissue development; is a animal gross anatomical part developmental process
Child terms with annotated genes: epidermal cell differentiation (8); epidermis morphogenesis (8); skin epidermis development (1)
